Organism: Homo sapiens
Source: Harmonizome dataset GeneRIF Biological Term Annotations
Set type: biological term
Association: gene-biological term associations from literature-supported statements describing functions of genes
Measurement: association by literature curation

Genes (122):
ACTN4, ACVR2A, ADAR, AIP, ALK, ANO3, APC, ARSA, ATP5F1C, ATXN3, BEST1, BMPR2, BRCA2, CACNA1H, CAMKK2, CDC73, CDKL5, CFI, COL1A2, CRHR1, CYBA, DICER1, DMD, DOCK4, DYNC1I1,
DYSF, EGFR, EIF4G1, ELN, ENAM, EPHX1, ESR1, EYS, F3, F7, FADS2, FAH, FBN1, FDFT1, FH, FOXO3, FOXO3B, FST, FXN, G6PD, GAA, GAS5, GPHN, HEG1, HNRNPA1,
HOXA13, HPSE2, HR, HTR2A-AS1, IL1B, ITPA, KCNE1, KRT18, KRT8, L2HGDH, LGI4, LHX4, LMX1B, LRRFIP2, LRRK2, MAD2L1, MAOA, MAPT, MLH1, MSH2, MTUS1, NOD2, NOS3, NRGN, NRXN1,
OCA2, OPA1, P2RX7, PDGFRA, PEAR1, PICALM, PINK1, POMC, PRKN, PTBP1, PTEN, RB1, RBM25, RECQL4, RNASEL, RS1, SCARB2, SCN1A, SCN5A, SERPINA1, SERPING1, SFTPB, SGCE, SLC9A8, SMC1A,
SMN2, SORL1, SRSF1, SRSF2, SRSF6, STAT6, STK11, SUV39H2, SYCP3, TAT, TERT, TLR3, TLR4, TMLHE, TP53, TRA2A, TRA2B, UGT1A4, VCP, WNT4, WWC1, XPC

Gene list: exonic
